# positive regulation of store-operated calcium channel activity

Organism: Canis lupus familiaris
Source: Gene Ontology annotations
Aspect: biological process
Evidence codes: ISS sequence or structural similarity

Any process that activates or increases the frequency, rate or extent of store-operated calcium channel activity.

Genes annotated directly (1):
- CASQ1 (calsequestrin 1): involved in, ISS

Identifier: GO:1901341
Synonyms: up regulation of store-operated calcium channel activity; up-regulation of store-operated calcium channel activity; upregulation of store-operated calcium channel activity
Parent terms: is a regulation of store-operated calcium channel activity; is a positive regulation of cation channel activity
